Transcription factor: Prox1 (prospero homeobox 1)
Species: Mus musculus
Database: TFLink, small-scale evidence

Targets (14):
- Calcrl (calcitonin receptor-like): inferred by curator [TRRUST]; PMID 18097475, 29087512
- Ccne1 (cyclin E1): inferred by curator [TRRUST]; PMID 21040746, 29087512
- Crygd (crystallin, gamma D): inferred by curator [TRRUST]; PMID 11139622, 29087512
- Cyp7a1 (cytochrome P450, family 7, subfamily a, polypeptide 1): chromatin immunoprecipitation assay, inferred by curator [GTRD, TRRUST]; PMID 29087512, 27924024, 23626788
- Esrra (estrogen related receptor, alpha): inferred by curator [TRRUST]; PMID 29087512, 20194433
- Flt4 (FMS-like tyrosine kinase 4): inferred by curator [TRRUST]; PMID 29087512, 19901262, 21807940
- Gfi1 (growth factor independent 1 transcription repressor): inferred by curator [TRRUST]; PMID 29087512, 18652815
- Ifng (interferon gamma): inferred by curator [TRRUST]; PMID 19160541, 29087512
- Nkx2-5 (NK2 homeobox 5): inferred by curator [TRRUST]; PMID 29087512, 22647876
- Notch1 (notch 1): inferred by curator [TRRUST]; PMID 29087512, 21203589
- Olig2 (oligodendrocyte transcription factor 2): inferred by curator [TRRUST]; PMID 25411508, 29087512
- Pdpn (podoplanin): inferred by curator [TRRUST]; PMID 29087512, 24944097
- Rgs4 (regulator of G-protein signaling 4): inferred by curator [TRRUST]; PMID 22942256, 29087512
- Twist1 (twist basic helix-loop-helix transcription factor 1): inferred by curator [TRRUST]; PMID 29087512, 23291986
